alveolar lamellar body
Bos taurus, Gene Ontology annotations

A specialized secretory organelle found in type II pneumocytes and involved in the synthesis, secretion, and reutilization of pulmonary surfactant.

Identifier: GO:0097208
Parent terms: is a lamellar body
Child terms with annotated genes: alveolar lamellar body membrane (2)
Aspect: cellular component
Evidence codes: IBA biological aspect of ancestor; IEA electronic annotation; ISS sequence or structural similarity

Genes annotated directly (5):
- ABCA3 (ATP binding cassette subfamily A member 3): located in, IEA
- CTSH (cathepsin H): located in, ISS
- NAPSA (napsin A aspartic peptidase): located in, ISS; IEA
- SFTPB (surfactant protein B): is active in, IBA
- SFTPC (surfactant protein C): is active in, IBA

Further genes annotated to more specific terms (1):
TMEM63B
